NUDT1 (Homo sapiens): relations recorded in curated interaction databases

NUDT1 interacts with ACY1 (IntAct/BioGRID) [PMID 25416956, 28514442, 31515488, 32296183, 33961781]; APEX1 (BioGRID) [PMID 28986522]; ARIH2 (BioGRID) [PMID 31253590]; CAND1 (IntAct/BioGRID) [PMID 21145461]; CASP6 (IntAct) [PMID 32814053]; CCNF (BioGRID) [PMID 33729478, 36114006]; CFTR (IntAct) [PMID 35156780]; CLPP (BioGRID) [PMID 31056398, 32628020]; COPS5 (IntAct/BioGRID) [PMID 21145461]; COPS6 (IntAct/BioGRID) [PMID 21145461]; CUL1 (IntAct/BioGRID) [PMID 21145461]; CUL2 (IntAct/BioGRID) [PMID 21145461]; CUL4B (IntAct/BioGRID) [PMID 21145461]; CUL5 (IntAct/BioGRID) [PMID 21145461]; DCUN1D1 (IntAct/BioGRID) [PMID 21145461]; DUSP4 (BioGRID) [PMID 27432908]; DYRK1A (BioGRID) [PMID 30773093]; FAM91A1 (BioGRID) [PMID 35831314]; FMNL3 (IntAct/BioGRID) [PMID 32296183]; GABARAP (IntAct) [PMID 20562859]; GABARAPL1 (IntAct) [PMID 20562859]; GABARAPL2 (IntAct) [PMID 20562859]; GP9 (BioGRID) [PMID 33961781]; HIP1 (IntAct) [PMID 32814053]; HMOX2 (IntAct) [PMID 32814053].
NUDT1 interacts with HNRNPH1 (BioGRID) [PMID 26760575]; HSPA8 (BioGRID) [PMID 32687490]; HSPB1 (IntAct) [PMID 32814053]; HTT (IntAct) [PMID 32814053]; KIF1B (IntAct) [PMID 32814053]; LAMP2 (IntAct) [PMID 32814053]; MAP1LC3B (IntAct) [PMID 20562859]; MRM3 (IntAct/BioGRID) [PMID 17353931]; NAPG (BioGRID) [PMID 33961781]; NR2C2 (BioGRID) [PMID 30463901]; NTHL1 (IntAct/BioGRID) [PMID 17353931]; RAN (IntAct) [PMID 32814053]; RNF11 (IntAct) [PMID 32814053]; RRAGB (IntAct/BioGRID) [PMID 28514442]; SPIN3 (IntAct/BioGRID) [PMID 28514442]; SPRTN (BioGRID) [PMID 33567341]; TNFSF14 (BioGRID) [PMID 33961781]; TRIM67 (BioGRID) [PMID 36215168]; TRMT12 (IntAct/BioGRID) [PMID 32296183]; WDFY1 (BioGRID) [PMID 33961781]; WFS1 (IntAct) [PMID 32814053].